Organism: Homo sapiens
Source: Harmonizome dataset Pathway Commons Protein-Protein Interactions
Set type: interacting protein
Association: protein-protein associations from low-throughput or high-throughput protein-protein interaction data
Measurement: association by data aggregation

Genes (6):
- KLRC4 (killer cell lectin like receptor C4)
- ZCCHC8 (zinc finger CCHC-type containing 8)
- ELAVL1 (ELAV like RNA binding protein 1)
- KLRK1 (killer cell lectin like receptor K1)
- UBC (ubiquitin C)
- HCST (hematopoietic cell signal transducer)

Gene set: MICB
MHC class I polypeptide-related sequence B. This gene encodes a heavily glycosylated protein which is a ligand for the NKG2D type II receptor. Binding of the ligand activates the cytolytic response of natural killer (NK) cells, CD8 alphabeta T cells, and gammadelta T cells which express the receptor. This protein is stress-induced and is similar to MHC class I molecules; however, it does not associate with beta-2-microglobulin or bind peptides. Alternative splicing results in multiple transcript variants. [provided by RefSeq, Jan 2014] (NCBI Entrez Gene Database, 4277)
Link: http://www.ncbi.nlm.nih.gov/gene/4277
